Organism: Rattus norvegicus
Source: Gene Ontology annotations
Aspect: cellular component
Evidence codes: IBA biological aspect of ancestor; IDA direct assay; IEA electronic annotation; ISO sequence orthology; ISS sequence or structural similarity

Genes annotated directly (20):
- Fxr2 (FMR1 autosomal homolog 2): is active in, IBA; IEA; ISO
- Larp4b (La ribonucleoprotein 4B): is active in, IBA | located in, ISO
- G3bp1: is active in, IBA; ISO | located in, IEA; ISO
- Fmr1 (fragile X messenger ribonucleoprotein 1): is active in, IBA; ISO | located in, IDA PMID:16510718; IDA PMID:16919243; IEA; ISO
- Ago2 (argonaute RISC catalytic component 2): located in, IDA PMID:30404558
- Caprin1 (cell cycle associated protein 1): located in, IDA PMID:20516077; ISO
- Znfx1 (zinc finger, NFX1-type containing 1): is active in, ISO | located in, IEA
- Igf2bp1 (insulin-like growth factor 2 mRNA binding protein 1): is active in, IBA | located in, ISS; IEA; ISO
- Trim21 (tripartite motif-containing 21): is active in, IEA; ISO | located in, IEA
- Tial1 (Tia1 cytotoxic granule-associated RNA binding protein-like 1): located in, IDA PMID:22555848; IEA; ISO
- Rbfox1 (RNA binding fox-1 homolog 1): is active in, IEA; ISO
- Mcrip2 (MAPK regulated co-repressor interacting protein 2): is active in, ISO | located in, IEA; ISO
- Tia1 (TIA1 cytotoxic granule-associated RNA binding protein): located in, IDA PMID:16055272; IEA; ISO
- Heca (HECA ribonucleoprotein granule regulator): is active in, IEA; ISO
- Pabpc1 (poly(A) binding protein, cytoplasmic 1): is active in, IBA | located in, ISS; IEA; ISO
- Stau2 (staufen double-stranded RNA binding protein 2): is active in, IBA | located in, IDA PMID:15525674; IEA
- Rock1 (Rho-associated coiled-coil containing protein kinase 1): is active in, IBA | located in, ISO
- Fxr1 (FMR1 autosomal homolog 1): is active in, IBA; ISO | located in, IEA
- Pabpc6 (poly(A) binding protein, cytoplasmic 6): is active in, IBA | located in, IEA
- Qki (QKI, KH domain containing RNA binding): is active in, ISO

Genes annotated directly: located in, ISO (21):
Ang Atxn2 Bpi Celf1 Ctsg Eif4g1 Hipk2 Hnrnpk Khsrp Kpna2 Kpna2l1 Kpnb1 Larp4 Mbnl1 Nanos3 Nufip2 Ogfod1 Pqbp1 Prkaa2 Prrc2b Rhot1

Genes annotated directly: is active in, IBA | located in, IEA; ISO (8):
Rc3h1 Pabpc4 Ddx6 Igf2bp3 Atxn2l Zfand1 Larp1 Igf2bp2

Genes annotated directly: located in, IEA; ISO (18):
- Rptor (regulatory associated protein of MTOR, complex 1)
- Lin28a (lin-28 RNA binding posttranscriptional regulator A)
- Rbm4 (RNA binding motif protein 4)
- Trim25 (tripartite motif-containing 25)
- Lsm14a (LSM14A mRNA processing body assembly factor)
- Rbpms (RNA binding protein, mRNA processing factor)
- Ythdf2 (YTH N6-methyladenosine RNA binding protein F2)
- Ythdf3 (YTH N6-methyladenosine RNA binding protein F3)
- Pum1 (pumilio RNA-binding family member 1)
- Ythdf1 (YTH N6-methyladenosine RNA binding protein F1)
- Gigyf2 (GRB10 interacting GYF protein 2)
- Endov (endonuclease V)
- Pum2 (pumilio RNA-binding family member 2)
- Rbpms2 (RNA binding protein, mRNA processing factor 2)
- Ddx3x (DEAD-box helicase 3, X-linked)
- G3bp2
- Dhx36 (DEAH-box helicase 36)
- Stau1 (staufen double-stranded RNA binding protein 1)

Genes annotated directly: located in, ISS; IEA; ISO (11):
C9orf72, Dazap2, Habp4, Elavl1, Rnf135, Eif2s1, Eif3b, Ddx1, Vcp, Mcrip1, Eif4e

Genes annotated directly: located in, IEA (32):
- ENSRNOG00000068795
- AC132740.1
- AABR07013425.1
- AABR07011733.1
- Nxf7 (nuclear RNA export factor 7)
- AABR07043347.1
- Nxf2 (nuclear RNA export factor 2)
- Casc3 (CASC3 exon junction complex subunit)
- Mcrip1l1 (MAPK regulated co-repressor interacting protein 1 like 1)
- Nxf1 (nuclear RNA export factor 1)
- ENSRNOG00000069050
- AABR07004232.1
- Eif4e1b (eukaryotic translation initiation factor 4E family member 1B)
- ENSRNOG00000063117
- AABR07018132.1
- ENSRNOG00000067427
- Parp12 (poly (ADP-ribose) polymerase family, member 12)
- AABR07064590.1
- Slx4ip (SLX4 interacting protein)
- Pkp1 (plakophilin 1)
- AABR07018556.1
- Usp5 (ubiquitin specific peptidase 5)
- ENSRNOG00000067098
- AABR07046707.1
- Mov10 (Mov10 RNA helicase)
- ENSRNOG00000062952
- Nxf3 (nuclear RNA export factor 3)
- AABR07043115.1
- ENSRNOG00000063041
- ENSRNOG00000069224
- ENSRNOG00000063521
- Csde1 (cold shock domain containing E1)

Genes annotated directly: is active in, IBA (8):
- Ddx25 (DEAD-box helicase 25)
- Pabpc1l (poly(A) binding protein, cytoplasmic 1-like)
- Pabpc5 (poly A binding protein, cytoplasmic 5)
- Ssbl1 (small RNA binding exonuclease protection factor La like 1)
- Pabpc2 (poly(A) binding protein, cytoplasmic 2)
- Pabpc1l2b (poly(A) binding protein cytoplasmic 1 like 2B)
- Ssb (small RNA binding exonuclease protection factor La)
- Pabpc1l2a (poly(A) binding protein, cytoplasmic 1-like 2A)

Genes annotated directly: located in, ISS; ISO (5):
Zfp36, Cirbp, Grb7, Ybx1, Dyrk3

GO term: cytoplasmic stress granule
A dense aggregation in the cytosol composed of proteins and RNAs that appear when the cell is under stress.
Identifier: GO:0010494
Synonyms: cytoplasmic mRNP granule; stress granule
Parent terms: is a cytoplasmic ribonucleoprotein granule
